Gene list: Tritolyl Phosphates
Species: Homo sapiens
Database: Harmonizome dataset CTD Gene-Chemical Interactions
Link: http://ctdbase.org/detail.go?type=chem&acc=D014317
Set type: chemical
Association: gene-chemical associations by manual literature curation
Measurement: association by literature curation

Genes (11):
- BCHE (butyrylcholinesterase)
- NR1I2 (nuclear receptor subfamily 1 group I member 2)
- PGR (progesterone receptor)
- KCNH2 (potassium voltage-gated channel subfamily H member 2)
- ESR1 (estrogen receptor 1)
- APEH (acylaminoacyl-peptide hydrolase)
- AR (androgen receptor)
- NR3C1 (nuclear receptor subfamily 3 group C member 1)
- KCNA3 (potassium voltage-gated channel subfamily A member 3)
- TP53 (tumor protein p53)
- CES1 (carboxylesterase 1)
